Organism: Drosophila melanogaster
Source: Gene Ontology annotations
Aspect: molecular function
Evidence codes: IBA biological aspect of ancestor; IDA direct assay

Genes annotated directly (1):
- LUBEL: enables, IDA PMID:27702987; IBA

GO term: linear polyubiquitin binding
Binding to a linear polymer of ubiquitin. Linear ubiquitin polymers are formed by linking the amino-terminal methionine (M1) of one ubiquitin molecule to the carboxy-terminal glycine (G76) of the next.
Identifier: GO:1990450
Synonyms: M1-linked ubiquitin chain binding
Parent terms: is a ubiquitin binding
